Organism: Homo sapiens
Source: miEAA, miRTarBase mature

microRNAs (41):
hsa-miR-125a-5p, hsa-miR-125b-5p, hsa-miR-127-5p, hsa-miR-1277-5p, hsa-miR-142-5p, hsa-miR-143-3p, hsa-miR-1468-3p, hsa-miR-186-5p, hsa-miR-190a-3p, hsa-miR-192-5p, hsa-miR-19a-3p, hsa-miR-19b-3p, hsa-miR-222-3p, hsa-miR-3161, hsa-miR-331-3p, hsa-miR-3611, hsa-miR-3657, hsa-miR-383-3p, hsa-miR-410-3p, hsa-miR-4319, hsa-miR-4324, hsa-miR-4669, hsa-miR-4708-5p, hsa-miR-4709-3p, hsa-miR-4770,
hsa-miR-5011-5p, hsa-miR-548aj-5p, hsa-miR-548aw, hsa-miR-548f-5p, hsa-miR-548g-5p, hsa-miR-548x-5p, hsa-miR-5590-3p, hsa-miR-574-5p, hsa-miR-576-3p, hsa-miR-599, hsa-miR-6088, hsa-miR-6505-5p, hsa-miR-6801-3p, hsa-miR-6810-3p, hsa-miR-6867-5p, hsa-miR-7843-3p

microRNA set: STOX2
